Organism: Homo sapiens
Source: Harmonizome dataset ENCODE Transcription Factor Binding Site Profiles (part 1 of 2)
Set type: transcription factor binding site profile
Association: gene-transcription factor binding site profile associations by binding of transcription factor near transcription start site of gene in cell line
Measurement: transcription factor DNA-binding by ChIP-seq

Genes (3309):
AAMDC, AAMP, AARS1, AASDHPPT, AASS, ABAT, ABCA11P, ABCA15P, ABCA7, ABCB8, ABCF2, ABHD17B, ABHD2, ABHD8, ABL1, ABTB2, ACAA1, ACAD10, ACAP2, ACAT1, ACAT2, ACBD7, ACD, ACLY, ACO2,
ACOT13, ACOT7, ACOT8, ACOX1, ACSL3, ACSL5, ACSM3, ACSS2, ACTB, ACTL6A, ACTL6B, ACTMAP, ACTN1, ACTN3, ACTR1A, ACTR1B, ACTR2, ACTR3B, ACVR1, ACYP1, ADAD2, ADAM10, ADAM9, ADARB2-AS1, ADAT2,
ADD1, ADGRF3, ADIPOR2, ADISSP, ADNP2, ADRM1, AEN, AFG2B, AFMID, AGBL5, AGFG2, AGO1, AGPAT1, AGPAT5, AHNAK2, AIG1, AIM2, AIMP2, AIP, AIRIM, AK2, AKAP11, AKAP13, AKAP17A, AKAP5,
AKAP8, AKAP8L, AKR1C1, AKR1E2, AKTIP, ALDH16A1, ALDH4A1, ALDH6A1, ALG11, ALG12, ALKBH3, ALKBH5, ALKBH6, ALKBH7, ALYREF, AMD1, AMER1, AMIGO3, AMN1, AMOT, ANAPC11, ANAPC15, ANAPC5, ANGPTL5, ANKHD1,
ANKHD1-EIF4EBP3, ANKMY2, ANKRD11, ANKRD12, ANKRD16, ANKRD27, ANKRD28, ANKRD34A, ANKRD39, ANKRD49, ANKRD54, ANKS3, ANKZF1, ANO10, ANP32A, ANP32E, ANXA6, AP1AR, AP1B1P1, AP2A1, AP3D1, AP3M2, AP4B1, AP4M1, AP5Z1,
APC2, APEH, APEX1, APH1A, APLP2, APOC1, APOC1P1, APOE, APOLD1, APOM, APPL1, AQP3, ARAF, ARF4, ARFGAP2, ARHGAP18, ARHGAP19, ARHGAP19-SLIT1, ARHGAP21, ARHGAP26, ARHGAP33, ARHGDIG, ARHGEF10, ARID3B, ARID4A,
ARID4B, ARID5A, ARL13B, ARL15, ARL16, ARL2, ARL2-SNX15, ARL2BP, ARL3, ARL4A, ARL5C, ARL6IP1, ARL6IP6, ARMC1, ARMC6, ARMH1, ARRB2, ARRDC3, ARRDC4, ARVCF, ASB16-AS1, ASB7, ASF1A, ASF1B, ASL,
ASPHD1, ASPM, ATAD2, ATAD3A, ATAD3B, ATF2, ATF4, ATF6B, ATF7, ATF7IP2, ATG2A, ATG4A, ATG9A, ATM, ATP1A3, ATP1B3, ATP2A1, ATP2A2, ATP5F1B, ATP5F1E, ATP5IF1, ATP5MC1, ATP5MK, ATP5PD, ATP5PF,
ATP6AP1, ATP6AP2, ATP6V0A2, ATP6V1E1, ATP6V1G1, ATP7B, ATPAF2, ATRIP, ATRX, ATXN2L, ATXN3, AURKA, AURKB, AURKC, AZIN1, AZIN2, B2M, B3GALT6, B9D1, B9D2, BABAM1, BACC1, BAD, BAG4, BAGE,
BAGE2, BAGE3, BAGE4, BAGE5, BAHD1, BAIAP2, BAK1, BAMBI, BANF1, BARHL2, BAZ1B, BBIP1, BBS10, BBS12, BBX, BCAS3, BCAT2, BCKDHA, BCKDHB, BCL10, BCL2L1, BCL2L11, BCL7B, BEST1, BET1,
BFAR, BICD2, BICRA, BIVM, BLM, BLOC1S3, BLZF1, BMAL1, BMF, BMP6, BNIP2, BNIP3L, BORA, BORCS6, BPGM, BRAF, BRAP, BRCA1, BRD8, BRF2, BRIP1, BRK1, BRMS1, BRMS1L, BRPF3,
BRWD1, BRWD3, BSDC1, BTD, BTF3L4, BTG1, BTN2A1, BTN2A2, BTN2A3P, BTN3A1, BTN3A2, BTN3A3, BUB1, BUB3, BUD23, BZW2, C11ORF48, C11orf65, C12orf57, C12orf60, C12orf76, C16orf95, C19orf44, C19orf73, C19orf81,
C1GALT1, C1GALT1C1, C1orf174, C1QTNF6, C21orf58, C22orf39, C2CD2L, C2CD3, C2orf42, C2orf76, C4orf33, C4orf46, C5orf22, C5orf34, C8orf76, C9orf78, C9orf85, CA12, CAB39L, CABIN1, CABLES2, CACNA1G, CACTIN, CADM2, CALM2,
CALM3, CALN1, CALR, CALR3, CALU, CAMKK1, CAMTA1, CAND1, CANX, CAPN10, CAPSL, CASP2, CASP8AP2, CASTOR1, CAT, CATSPERG, CAVIN1, CBLB, CBLN1, CBR1, CBS, CBX1, CBX5, CBX8, CC2D1B,
CCDC102A, CCDC116, CCDC12, CCDC134, CCDC137, CCDC146, CCDC148, CCDC15, CCDC150, CCDC159, CCDC167, CCDC18, CCDC186, CCDC191, CCDC25, CCDC28A, CCDC32, CCDC51, CCDC61, CCDC66, CCDC71L, CCDC8, CCDC85C, CCNA2, CCNB1,
CCNB1IP1, CCNB2, CCND3, CCNE2, CCNF, CCNG1, CCNG2, CCNJ, CCNK, CCNL2, CCNT1, CCNYL1, CCP110, CCT3, CCT6A, CCT6A2P, CCT6B, CCT7, CCZ1B, CD300LB, CD320, CD34, CD46, CD74, CDC14B,
CDC20, CDC23, CDC25A, CDC25C, CDC45, CDC6, CDCA2, CDCA3, CDCA8, CDH15, CDK1, CDK13, CDK16, CDK19, CDK2, CDK2AP2, CDK5R2, CDK5RAP3, CDK7, CDKL5, CDKN2D, CDKN3, CDNF, CDR2, CDS2,
CDV3, CEBPG, CELA2A, CELSR3, CEMP1, CENPA, CENPC, CENPE, CENPF, CENPI, CENPK, CENPL, CENPM, CENPN, CENPQ, CENPU, CEP126, CEP131, CEP152, CEP164, CEP170, CEP192, CEP20, CEP350, CEP41,
CEP44, CEP57, CEP68, CEP70, CEP83, CEP85, CEP89, CEP95, CERS6, CETN2, CETN3, CETN4P, CFAP119, CFAP184, CFAP20, CFAP299, CFAP36, CFAP43, CFL1, CGB1, CGB2, CHAC1, CHAF1A, CHCHD1, CHCHD2,
CHCHD3, CHCHD6, CHCHD7, CHD2, CHD6, CHD8, CHEK2, CHKA, CHLSN, CHMP4A, CHP1, CHTF18, CIAO2A, CIART, CIC, CISH, CIT, CITED4, CKAP2, CKAP2L, CKAP5, CKB, CKS1B, CKS2, CLCN3,
CLCN6, CLEC16A, CLPTM1, CLSPN, CLSTN3, CLTA, CLUHP3, CMC2, CMIP, CNBP, CNDP2, CNEP1R1, CNNM2, CNNM3, CNOT1, CNOT3, CNOT6, CNPY3, CNST, COA4, COPE, COPG2, COPS3, COPS4, COPS7A,
COPZ1, COQ10B, COQ2, COQ6, COQ7, COQ8A, COQ8B, CORO7, CORO7-PAM16, COTL1, COX14, COX6B1, COX8A, CPD, CPEB4, CPQ, CPS1, CPTP, CR1L, CREB3L2, CREB3L3, CREB3L4, CREBRF, CREG1, CRELD1,
CRELD2, CRIPT, CRKL, CRNDE, CROT, CRY1, CRY2, CRYZL1, CS, CSE1L, CSKMT, CSNK1G1, CSNK1G3, CSPP1, CSTF1, CT55, CTDSP2, CTDSPL2, CTF1, CTH, CTNNBIP1, CTNNBL1, CTNND1, CTNS, CTPS1,
CTSV, CTTNBP2NL, CUTA, CWC15, CWF19L1, CXCL10, CYB5A, CYB5B, CYB5R4, CYB5R5, CYCS, CYLD, CYP2R1, CYP39A1, CYP4F2, CYP51A1, CYSRT1, CYTH2, DACT3, DAG1, DANCR, DAPK3, DARS2, DAZAP2, DBI,
DBP, DBT, DCAF1, DCAF11, DCAF15, DCAF4, DCAF7, DCAKD, DCBLD2, DCK, DCLRE1B, DCLRE1C, DCP2, DCPS, DCTN2, DCTN3, DCTN4, DCTN5, DCTPP1, DCUN1D4, DCUN1D5, DCXR, DDA1, DDIAS, DDIT3,
DDIT4, DDOST, DDX10, DDX11, DDX12P, DDX23, DDX24, DDX39A, DDX41, DDX49, DDX5, DDX50, DDX54, DDX56, DDX6, DENND2C, DENND4A, DEPDC1, DEPDC1B, DEPDC4, DEPTOR, DERL1, DERL2, DERL3, DESI1,
DEXI, DFFA, DGCR2, DGCR8, DGUOK, DHCR24, DHCR7, DHODH, DHRS1, DHRS2, DHRS7B, DHTKD1, DHX29, DHX34, DHX38, DHX57, DIAPH3, DICER1, DICER1-AS1, DIDO1, DIP2A, DIS3, DKC1, DLD, DLG1,
DLG2, DLGAP5, DLX1, DLX2, DMAC2, DMAC2L, DMRTC2, DMXL1, DNAAF3, DNAAF4-CCPG1, DNAAF6, DNAAF8, DNAH6, DNAI3, DNAI4, DNAJB1, DNAJB11, DNAJB4, DNAJB5, DNAJB9, DNAJC12, DNAJC14, DNAJC19, DNAJC27, DNAJC27-AS1,
DNAJC3, DNAJC30, DNAL4, DNM2, DOCK4, DOLPP1, DPCD, DPEP2, DPF1, DPF3, DPH2, DPH3, DPH6, DPP3, DPY19L3, DRAM1, DRC10, DRC12, DRC3, DRC9, DROSHA, DSCR4, DSCR8, DSE, DTL,
DTYMK, DUSP1, DUSP10, DUSP19, DUSP23, DUSP7, DUSP8, DXO, DYNC1I2, DYNLRB1, DYRK1A, DYRK1B, E2F1, E2F3, E2F7, E2F8, EARS2, EBAG9, EBF1, EBP, ECE1, ECSIT, EDA, EDEM1, EDEM3,
EDF1, EEA1, EEF1E1, EEF1E1-BLOC1S5, EEF2K, EEFSEC, EEIG1, EFCAB11, EFCAB12, EFCAB14, EFCAB6, EFNA4, EFNB1, EFNB2, EHD4, EIF1, EIF1AD, EIF2A, EIF2AK3, EIF2B2, EIF3F, EIF3M, EIF4A1, EIF4E, EIF4G2,
EIF5, EIF5A2, ELAC2, ELAVL1, ELAVL3, ELK1, ELL2, ELMO2, ELMOD2, ELMOD3, ELOC, ELOVL1, ELOVL3, ELOVL5, ELP4, ELP6, EMC2, EMC7, EMC9, EMD, EML2, EMSY, EN1, ENGASE, ENKUR,
ENO1, ENO1-AS1, ENOPH1, ENOX2, ENPP5, ENSA, ENTPD3-AS1, ENTPD7, ENY2, EPB41, EPC2, EPG5, EPM2A, EPM2AIP1, EPS15, ERAL1, ERAP1, ERBIN, ERC2, ERCC1, ERCC2, ERCC8, ERG28, ERGIC1, ERI3,
ERICH1, ERP44, ERRFI1, ERV3-1, ESCO2, ESPL1, ESR2, ESS2, ESYT1, ESYT2, ETF1, ETFA, ETFB, ETFDH, ETV1, ETV4, ETV5, EVI5L, EXD1, EXOC4, EXOSC1, EXOSC2, EXOSC5, EXPH5, EYA3,
EZH2, F11R, FAABTP, FAAP24, FADS1, FAF1, FAHD1, FAHD2A, FAM110A, FAM111A, FAM117A, FAM117B, FAM120A, FAM120AOS, FAM156A, FAM161A, FAM161B, FAM162A, FAM168A, FAM174C, FAM185A, FAM199X, FAM204A, FAM20B, FAM217B,
FAM221B, FAM32A, FAM3C, FAM76A, FAM76B, FANCA, FANCB, FANCF, FANCG, FANCM, FAR1, FARP2, FASN, FASTKD3, FBH1, FBXL17, FBXL19, FBXL19-AS1, FBXL20, FBXL8, FBXO11, FBXO24, FBXO25, FBXO45, FBXO5,
FBXO8, FBXW8, FCGR2A, FCHO1, FDFT1, FDPS, FDXR, FEM1A, FER, FERRY3, FGD6, FGF22, FH, FHIP1B, FHIT, FHOD1, FICD, FIMP1, FKBP14, FKBP15, FKBP3, FKBP8, FKBPL, FLACC1, FLAD1,
FLII, FLJ21408, FLJ25758, FLJ30679, FLJ42351, FLNC, FLVCR1, FLVCR1-DT, FLYWCH1, FLYWCH2, FMC1, FMNL3, FN3KRP, FNBP4, FNIP1, FOSB, FOXJ1, FOXK2, FOXL2, FOXL2NB, FOXN2, FOXO1, FOXO3, FOXRED1, FRG1,
FRMD5, FRYL, FSIP1, FTH1, FTL, FUBP3, FUCA1, FUT2BP, FUT8, FXR2, FYN, FZD2, FZD4, FZD7, G3BP1, GAB2, GABPA, GADD45A, GADD45B, GALNT18, GALT, GAN, GANAB, GART, GAS2L3,
GATAD2A, GATAD2B, GATD3, GBA1, GBA1LP, GBF1, GBP5, GCAT, GCDH, GCHFR, GCSH, GDAP2, GDE1, GDI2, GEMIN8P4, GET3, GET4, GFI1B, GFPT1, GGCT, GGNBP2, GGPS1, GHITM, GID4, GID8,
GINS1, GINS2, GINS4, GIPC1, GK, GLA, GLB1L2, GLCCI1, GLCE, GLO1, GLRA3, GLRX5, GLS, GLS2, GLTP, GLUL, GLYR1, GM2A, GMEB1, GMNN, GMPPB, GNA11, GNA12, GNAI2, GNAS-AS1,
GNAZ, GOLGA2, GOLGB1, GOLIM4, GOLPH3L, GOLT1B, GORAB, GORASP2, GOT1, GPALPP1, GPC2, GPHN, GPR108, GPR137, GPR137C, GPR153, GPR158, GPR180, GPR3, GPR32, GPR85, GPX4, GRK6, GRN, GRPEL1,
GSK3B, GSTT1, GSTZ1, GTF2E1, GTF2I, GTF2IRD1, GTF2IRD2B, GTF3C1, GTF3C5, GTPBP1, GTPBP2, GTPBP4, GTSE1, GTSE1-DT, GUCA2A, GUCD1, GUCY1B1, GUK1, GUSBP2, GYS1, H1-2, H1-3, H1-4, H1-5, H2AC1,
H2AC11, H2AC12, H2AC13, H2AC14, H2AC15, H2AC16, H2AC17, H2AC20, H2AC21, H2AC25, H2AC4, H2AC6, H2AC7, H2AC8, H2AX, H2AZ1, H2AZ2, H2BC1, H2BC11, H2BC12, H2BC13, H2BC14, H2BC15, H2BC17, H2BC21,
H2BC26, H2BC4, H2BC5, H2BC7, H2BC8, H2BC9, H3-3B, H3C1, H3C10, H3C12, H3C2, H3C4, H3C7, H4C1, H4C3, H4C5, HABP4, HACL1, HACL2, HAGH, HAPSTR1, HAT1, HAUS7, HBP1, HCG25,
HDAC1, HDAC11, HDAC4, HDAC6, HDGF, HDGFL2, HDHD5-AS1, HDIP1, HECA, HEMK1, HEPH, HERC3, HERPUD1, HES1, HES4, HES6, HEXIM1, HEXIM2, HEY1, HGS, HIBADH, HIF1A, HIGD1A, HIKESHI, HINFP,
HINT2, HIP1, HJURP, HJV, HK2, HLA-E, HLTF, HMBS, HMG20B, HMGB1, HMGB2, HMGB3, HMGCR, HMGCS1, HMGN1, HMGN2, HMGN3, HMMR, HMOX2, HNRNPA0, HNRNPA1, HNRNPA1P10, HNRNPA3, HNRNPAB, HNRNPC,
HNRNPDL, HNRNPH2, HNRNPK, HNRNPL, HNRNPLL, HNRNPR, HNRNPUL1, HNRNPUL2, HNRNPUL2-BSCL2, HOMEZ, HOXB2, HOXB7, HOXB9, HOXC13, HOXC9, HP1BP3, HPCAL4, HRAS, HRH1, HS2ST1, HS3ST3B1, HSCB, HSD17B10, HSD17B11, HSD17B12,
HSF2, HSP90B1, HSPA13, HSPA14, HSPA1L, HSPA5, HSPA8, HSPB6, HSPH1, HTT, HTT-AS, HYCC1, HYCC2, HYDIN, HYI, HYKK, HYOU1, IARS1, IARS2, IBA57, IBTK, ICAM5, ID1, ID2, IDH3G,
IDI1, IER5, IER5L, IFFO1, IFI27L1, IFI6, IFITM1, IFT122, IFT140, IFT27, IGBP1, IGFLR1, IGSF9B, IK, IL10RA, IL11RA, IL6ST, ILF2, ILF3, IMMP1L, IMMT, IMP3, IMP4, INCENP, ING1,
ING3, INHBE, INIP, INPP5K, INSIG1, INTS11, INTS14, INTS3, INTS4, INTS7, INTU, INVS, IP6K1, IP6K2, IPO11, IRF1, IRF2, IRS2, IRX5, ISCA2, ISL2, ISOC2, IST1, ISX, ISY1,
ISY1-RAB43, ITFG2, ITPKC, ITPRID1, ITSN1, IVNS1ABP, IWS1, IZUMO1, JAKMIP1, JARID2, JMJD6, JMJD8, JPT1, JPT2, JUN, JUND, JUP, KANK3, KANSL2, KAT6B, KAT7, KAT8, KATNAL2, KATNB1, KATNIP,
KBTBD13, KBTBD3, KBTBD8, KCNAB2, KCNK1, KCNQ1OT1, KCTD2, KCTD7, KCTD9, KDM3A, KDM4A, KDM4B, KDM4D, KDM6A, KGD4, KHDC4, KHSRP, KIAA0232, KIAA0319L, KIAA0513, KIAA1143, KIAA1586, KIF11, KIF14, KIF15,
KIF18A, KIF18B, KIF1B, KIF20A, KIF20B, KIF22, KIF23, KIF24, KIF4A, KIFBP, KLC4, KLF10, KLF11, KLF13, KLF5, KLF6, KLF7, KLF9, KLHDC10, KLHL24, KLHL25, KLK11, KLK12, KMT2E, KMT5A,
KMT5C, KNTC1, KPNA2, KPNA4, KPNB1, KRABD5, KRR1, KYAT3, L2HGDH, L3MBTL2, LACTB2, LAMTOR1, LAMTOR4, LAMTOR5, LANCL1, LAPTM4A, LAPTM5, LARP7, LARS1, LAS1L, LBR, LCA5, LCLAT1, LCMT1, LDB1,
LDLR, LEMD3, LENG1, LENG8, LETM2, LETMD1, LGALS1, LGMN, LGR4, LIAS, LIMA1, LIN37, LIN52, LIN7B, LINC00111, LINC00240, LINC00265, LINC00471, LINC02913, LINC03040, LINS1, LIPG, LIPT2, LIX1L, LLGL1,
LMAN2, LMAN2L, LMBR1L, LMBRD2, LMCD1, LMLN, LMNB1, LMNTD2, LMO4, LMOD1, LMTK2, LMTK3, LNP1, LNPK, LNX2, LOC100126784, LOC100129518, LOC100129917, LOC100130238, LOC100131289, LOC100133315, LOC100272217, LOC100288069, LOC100505666, LOC100506023,
LOC100506368, LOC100507217, LOC100507373, LOC100507462, LOC100507557, LOC148413, LOC148709, LOC155060, LOC256880, LOC283194, LOC285484, LOC339807, LOC339874, LOC344967, LOC388553, LOC391322, LOC400548, LOC440600, LOC441601, LOC441666, LOC554206, LOC644656, LOC645513, LOC646626, LOC729506,
LOC730101, LOC90246, LOC93622, LPCAT3, LPIN2, LPXN, LRATD1, LRBA, LRCH4, LRIF1, LRIG1, LRIG2, LRP12, LRP8, LRRC14, LRRC20, LRRC28, LRRC45, LRRC56, LRRC8B, LRRC8D, LRTOMT, LSM1, LSM10, LSM4,
LSM6, LSS, LTBP4, LTN1, LTV1, LUC7L2, LYPD4, LYPLA1, LYRM7, LYST, LZIC, LZTFL1, LZTR1, M6PR, MACO1, MAD2L1BP, MAEA, MAF1, MAFA, MAGI3, MAGT1, MAML1, MAMSTR, MAN1A1, MAN2A1,
MANF, MAP2K1, MAP2K3, MAP3K11, MAP3K12, MAP3K14, MAP3K3, MAP3K7, MAP3K9, MAP4, MAPK14, MAPK7, MAPK9, MAPKAPK3, MAPKBP1, MAPRE1, MARCHF2, MARCHF3, MARCKS, MARK3, MAST4, MAT2B, MATCAP1, MAU2, MAVS,
MBD4, MBIP, MBNL2, MBOAT2, MBTD1, MCCC1, MCCC2, MCM10, MCM3, MCM3AP-AS1, MCM4, MCM5, MCM6, MCM7, MCM8, MCU, MCUB, MDC1, MDH1, ME2, MEAK7, MECP2, MECR, MED13, MED19,
MED21, MED24, MED25, MED29, MED30, MED7, MED8, MEF2D, MEGF9, MEIS1, MEN1, METRN, METTL13, METTL14, METTL15, METTL17, METTL23, METTL27, METTL9, MEX3B, MEX3C, MFN1, MFSD12, MGAT2, MGC72080,
MIA3, MIB1, MICALL2, MID1IP1, MID2, MIDN, MIEF2, MIER1, MIGA2, MIIP, MIR1205, MIR1238, MIR1307, MIR130B, MIR142, MIR144, MIR148A, MIR148B, MIR1908, MIR1915HG, MIR21, MIR210, MIR210HG, MIR2110, MIR22HG,
MIR2392, MIR301B, MIR3143, MIR3153, MIR3175, MIR3178, MIR3188, MIR3193, MIR3615, MIR3646, MIR3651, MIR3652, MIR3655, MIR3662, MIR378D2, MIR3917, MIR4258, MIR4442, MIR4449, MIR4466, MIR4471, MIR4479, MIR4514, MIR451A, MIR451B,
MIR4726, MIR4732, MIR4754, MIR4781, MIR549A, MIR638, MIR639, MIR658, MIR9-1, MIR9-3, MIR933, MIS12, MIS18BP1, MIX23, MKI67, MKKS, MKRN1, MLEC, MLF1, MLH1, MLLT1, MLX, MLXIP, MLYCD, MMAB

Gene set: NFYA_K562_hg19_1
